# calcified thoracic aorta

Organism: Rattus norvegicus
Source: Rat Genome Database, Mammalian Phenotype annotations

pathologic deposition of calcium salts in the part of the aorta that extends from the origin at the heart to the diaphragm

Genes whose perturbation gives this phenotype (1):
- Vkorc1 (vitamin K epoxide reductase complex, subunit 1): PMID:19884975

Identifier: MP:0010523
Parent terms: is a abnormal thoracic aorta morphology; is a calcified aorta
